congenital hypothyroidism
Homo sapiens, Alliance of Genome Resources disease annotations

A hypothyroidism that is present at birth.

Identifier: DOID:0050328
Synonyms: congenital myxedema; Cretinism; Endemic Cretinism; Fetal Iodine Deficiency Disorder
Parent terms: is a physical disorder; is a hypothyroidism; is a Dwarfism; is a Endocrine Bone Diseases
Child terms with annotated genes: Ohdo syndrome, SBBYS variant (1); neonatal diabetes mellitus with congenital hypothyroidism (1); familial thyroid dyshormonogenesis (8); Weaver syndrome (1); Congenital Nongoitrous Hypothyroidism (8)
Evidence codes: IAGP association of genotype and phenotype; IEA electronic annotation

Associated genes (30):
- ARPC5 (actin related protein 2/3 complex subunit 5): marker via orthology, IEA based on Arpc5 (Rno)
- ATP5PD (ATP synthase peripheral stalk subunit d): marker via orthology, IEA based on Atp5pd (Rno)
- BGLAP (bone gamma-carboxyglutamate protein): implicated via orthology, IEA based on Bglap (Rno)
- CSH1 (chorionic somatomammotropin hormone 1): marker via orthology, IEA based on Gh1 (Rno)
- CSH2 (chorionic somatomammotropin hormone 2): marker via orthology, IEA based on Gh1 (Rno)
- CSHL1 (chorionic somatomammotropin hormone like 1): marker via orthology, IEA based on Gh1 (Rno)
- DUOX1 (dual oxidase 1): implicated via orthology, IEA based on duox (Dre)
- DUOX2 (dual oxidase 2): implicated via orthology, IEA based on Duox2 (Mmu), duox (Dre) | implicated, IAGP PMID:12110737
- EGR1 (early growth response 1): marker via orthology, IEA based on Egr1 (Rno)
- FOS (Fos proto-oncogene, AP-1 transcription factor subunit): marker via orthology, IEA based on Fos (Rno)
- FOXE1 (forkhead box E1): implicated via orthology, IEA based on Foxe1 (Mmu)
- G6PD (glucose-6-phosphate dehydrogenase): marker via orthology, IEA based on G6pd (Rno)
- GH1 (growth hormone 1): marker via orthology, IEA based on Gh1 (Rno)
- GH2 (growth hormone 2): marker via orthology, IEA based on Gh1 (Rno)
- GHR (growth hormone receptor): marker via orthology, IEA based on Ghr (Rno)
- IGF1 (insulin like growth factor 1): marker via orthology, IEA based on Igf1 (Rno)
- INHBB (inhibin subunit beta B): marker via orthology, IEA based on Inhbb (Rno)
- NEFH (neurofilament heavy chain): implicated via orthology, IEA based on Nefh (Rno)
- NEFL (neurofilament light chain): implicated via orthology, IEA based on Nefl (Rno)
- NEFM (neurofilament medium chain): implicated via orthology, IEA based on Nefm (Rno)
- NGFR (nerve growth factor receptor): marker via orthology, IEA based on Ngfr (Rno)
- PAX8 (paired box 8): implicated via orthology, IEA based on Pax8 (Mmu) | implicated, IAGP PMID:9590296
- PPARGC1A (PPARG coactivator 1 alpha): marker via orthology, IEA based on Ppargc1a (Rno)
- RUNX2 (RUNX family transcription factor 2): implicated via orthology, IEA based on Runx2 (Mmu)
- SLC26A7 (solute carrier family 26 member 7): implicated via orthology, IEA based on Slc26a7 (Mmu)
- SLC5A5 (solute carrier family 5 member 5): implicated, IAGP PMID:9171822
- TG (thyroglobulin): implicated via orthology, IEA based on Tg (Mmu)
- TPO (thyroid peroxidase): implicated via orthology, IEA based on Tpo (Mmu), tpo (Dre) | implicated, IAGP PMID:7550241
- TRHR (thyrotropin releasing hormone receptor): implicated via orthology, IEA based on Trhr (Mmu)
- TSHR (thyroid stimulating hormone receptor): implicated via orthology, IEA based on Tshr (Mmu), Tshr (Rno)

Further genes annotated to more specific terms (12):
- DUOXA2 (dual oxidase maturation factor 2)
- EZH2 (enhancer of zeste 2 polycomb repressive complex 2 subunit)
- FOXI1 (forkhead box I1)
- GLIS3 (GLIS family zinc finger 3)
- IRS4 (insulin receptor substrate 4)
- IYD (iodotyrosine deiodinase)
- KAT6B (lysine acetyltransferase 6B)
- NKX2-5 (NK2 homeobox 5)
- SLC26A4 (solute carrier family 26 member 4)
- TBL1X (transducin beta like 1 X-linked)
- THRA (thyroid hormone receptor alpha)
- TSHB (thyroid stimulating hormone subunit beta)
